# PMC4405894 F3

Organism: Homo sapiens
Source: Enrichr library PFOCR Pathways 2023
Set type: genes read from a pathway figure of a published paper
Resource: https://pfocr.wikipathways.org/

Genes (9):
- ERBB2 (erb-b2 receptor tyrosine kinase 2)
- MTOR (mechanistic target of rapamycin kinase)
- TGFA (transforming growth factor alpha)
- EGFR (epidermal growth factor receptor)
- SRC (SRC proto-oncogene, non-receptor tyrosine kinase)
- STAT3 (signal transducer and activator of transcription 3)
- ERBB4 (erb-b2 receptor tyrosine kinase 4)
- ERBB3 (erb-b2 receptor tyrosine kinase 3)
- EGF (epidermal growth factor)

Study: PMC4405894
